Gene set: Scabies
Species: Homo sapiens
Database: Harmonizome dataset DISEASES Text-mining Gene-Disease Association Evidence Scores 2025
Description: A mite infestation that is a contagious ectoparasite skin infection caused by human itch mite Sarcoptes scabiei type hominis, which burrows into the upper layer of the skin but never below the stratum corneum causing severe itching and a rash found on the hands, folds of the wrist, elbow or knee, penis, breast, and shoulder blades. (Human Disease Ontology, DOID_8295)
Set type: disease
Association: gene-disease associations from automated text-mining of biomedical literature
Measurement: association by text-mining

Genes (91):
IL31, AADACL3, DST, FLG2, CD4, FLG, COL17A1, TNFRSF8, IL5, IL13, IL4, CD8A, CD1E, TSLP, CD1A, CD1B, IL31RA, IL17A, CD1C, IFNG, CD1D, CRP, IL6, TNF, CD7,
DOCK8, CD207, TRPA1, IL10, IL1B, DSG1, SPINK9, TRPV1, CCL17, ALB, IL2, JAK1, CXCL8, GPT, IL1A, INTS5, DEFB4B, RNASE3, POSTN, IL33, ENPP3, TAC1, EPX, RNASE2, IL36RN,
CYP3A4, FIP1L1, PDE4A, TOR1A, INTS7, LCE3A, IL19, CD5, KLK7, KPNB1, RIMBP3B, IL22, ACE, ABCB1, HPGDS, IFNA1, OSMR, KRT6C, DEFB4A, IL9, TNFSF8, CD300E, CCL11, KRT2, C22orf23,
ACE2, PLPPR4, IL4R, CAMP, C3, KLK5, GPT2, S100A7A, IL3, HBZ, HRH4, TGFB1, CCL26, CCL27, TUB, CRLF2
